# Myokymia with neonatal epilepsy

Organism: Homo sapiens
Source: Enrichr library Rare Diseases AutoRIF ARCHS4 Predictions
Set type: genes associated with a disease
Resource: https://amp.pharm.mssm.edu/geneshot/

Genes (200):
ACSL6, ADAM11, ADAM22, ADCY1, ADGRB2, AGAP2, AK5, ANK2, APBA1, APBB1, APLP1, ARNT2, ASPNAT, ATCAY, ATP1A3, ATP1B2, ATP2B2, ATP2B3, B3GAT1, BRSK1, BRSK2, BSN, CA11, CABP1, CADM2,
CADM3, CALM1, CALM3, CAMK2A, CAMK2B, CAMK2N1, CAMKK2, CASKIN1, CCK, CDK5R1, CDK5R2, CEND1, CHD5, CHN1, CHRM1, CLIP3, CLSTN3, CPLX1, CPLX2, CPNE6, CREG2, DIRAS1, DIRAS2, DLG2, DLG4,
DLGAP1, DNAJC6, DNM1, DNM3, DOCK3, ENC1, ENO2, EPB41L1, FAIM2, FAM131B, FAM163B, FBXL16, GABBR1, GABBR2, GABRA1, GABRD, GALNT17, GAS7, GDI1, GNAO1, GRIN1, GRIN2A, HAPLN4, HCN1, HCN2,
HPCA, HPCAL4, IDS, IQSEC3, JPH3, JPH4, KCNA2, KCNC1, KCNC2, KCNH3, KCNJ4, KCNJ9, KCNQ2, KCNS1, KCNT1, KIAA0513, KIF1A, KIF1B, KIF3C, KIF5A, KNDC1, LGI3, LMTK3, LONRF2, LYNX1,
MAP1A, MAP2, MAPK8IP1, MAPK8IP2, MAPRE3, MAPT, MAST1, MTURN, NAP1L2, NAPB, NCAM1, NCDN, NCS1, NDRG2, NDRG4, NFASC, NGEF, NMNAT2, NPTX1, NPTXR, NRGN, NRXN1, NRXN2, NSG2, NYAP1,
OLFM1, PACSIN1, PAQR6, PCDHGC5, PDZD4, PEX5L, PHF24, PHYHIP, PIANP, PNMA2, PNMA8B, PPFIA4, PPP2R2C, PREPL, PRKAR1B, PRRT2, PSD, PTPN5, RAB3A, RAB6B, RAPGEF4, RASGRF1, RBFOX1, RBFOX3, RIMS3,
RP5-1187M17.10, RPH3A, RUNDC3A, SCAMP5, SCN2A, SCN2B, SCN3B, SEPTIN3, SEPTIN4, SEPTIN5, SLC12A5, SLC17A7, SLC1A2, SLC22A17, SLC6A1, SLC6A17, SLC6A7, SLC8A2, SNAP25, SNAP91, SNCB, SNPH, SPTBN4, SRCIN1, STMN3,
STX1B, STXBP1, SULT4A1, SV2A, SV2B, SYN1, SYN2, SYNGR1, SYNPR, SYP, SYT1, SYT11, TMEM130, TMEM151B, TMEM59L, TMOD2, TPPP, TSPAN7, TUBB4A, UNC13A, UNC5A, VAMP2, VSNL1, YWHAH, ZNF365
